Organism: Homo sapiens
Source: Orphanet rare diseases and associated genes

Associated genes (1):
- MRE11 (MRE11 double strand break repair nuclease): disease-causing germline mutation(s), PMID:10612394

Disease: Ataxia-telangiectasia-like disorder
A rare genetic disease characterized by slowly progressive cerebellar degeneration resulting in ataxia, oculomotor apraxia, and other cerebellar symptoms. There is an increased frequency of spontaneous chromosomal aberrations, as well as hypersensitivity to ionizing radiation, while telangiectasia is absent.
Identifier: ORPHA:251347
Parent terms: is a Autosomal recessive cerebellar ataxia due to a DNA repair defect; is a Rare syndromic intellectual disability without multiple congenital anomalies/dysmorphic syndrome; is a Polymalformative genetic syndrome with increased risk of developing cancer; is a Inherited nervous system cancer-predisposing syndrome; is a Skin vascular disease
